# CDC5L (cell division cycle 5 like)

Organism: Homo sapiens
Source: ChEA3 tissue library, other lower GI
Content: genes co-expressed with the factor in samples of this tissue

Co-expressed genes (300):
PHF14, CEP295, ATAD5, ZNF268, GPATCH2, HELLS, KDM5A, AFG2A, KIAA0586, PHIP, ZFP14, AGO3, NAA15, CENPC, SLF1, BLM, MTF2, RIF1, CNOT2, TRIM13, PPP1R9A, CNTRL, RO60, SCLT1, ZNF714,
ZNF121, CENPF, CEP78, BRCA2, SENP7, AKAP9, COA1, ZGRF1, BDP1, NPAT, NFIA, ODF2L, PHACTR2, MMS22L, CEP128, REST, N4BP2, SPICE1, CCDC171, ZNF430, NUP155, ZNF100, ZNF451, SMC2, SHPRH,
TPR, DNAH14, PHF3, SSBP2, IFT88, CBX5, SP4, SCAPER, CRNKL1, TNRC6B, KIF20B, PIBF1, NEK4, ZNF91, KIF18A, BAZ2B, KIF21A, ANKRD36, KIAA1143, DCP2, MAN1A2, ZNF292, QTMAN, RBL1, FSIP2,
TOGARAM1, ZRANB3, NFIB, RSF1, ZNF347, DBT, GSTCD, CHD7, ZNF148, ZNF844, ANKRD36B, POLQ, ANKRD36C, ASTN2, CPSF2, PCM1, MIS18BP1, ASB3, CCDC90B, ZFP30, ASPM, TBC1D32, CHEK1, FBXO22, DHX40,
BRCA1, PLEKHA3, KIAA1958, CEP57L1, RP11-491H9.3, MRPL42, ZNF43, MED17, XRCC2, ESCO1, MLH3, VRK1, KIF2A, PCDH7, TEX10, SLC60A2, ZNF252P, RPGRIP1L, KIF15, CEP135, IRAK1BP1, WNK3, ALMS1, FZD3, RPAP3,
ZNF264, RARB, ZNF678, SCAF11, CEP97, ZNF543, RFC1, ALG11, GPR22, ZNF480, CNTLN, ANKRD12, LRRC49, ANKRD26, ADGRV1, ZNF562, ZC3H14, CC2D2A, FANCD2, RAD51B, NEK2, TAS2R64P, ZBTB37, ACVR2B, WDR43,
BRIP1, RBMX, POLK, PLAG1, MPHOSPH9, SRFBP1, QTRT2, PPFIBP1, ZNF551, WDR74, GDAP2, EPC1, SCYL3, MRE11, FAM228B, U2SURP, MGA, RPAP2, TET1, FAM111B, BARD1, POLA1, KPNA5, ZFP82, ZDHHC15,
ZNF559, CEP290, METTL8, KIF24, CENPE, MSH3, PREPL, CEP76, ZNF568, KNTC1, HTN3, EIF4E, MIPOL1, POU2F1, LRRN3, INTS6, UGGT2, CCDC30, RPS15AP3, PCLO, ZNF726, MCM8, CWC22, ZNF527, CPAP,
ST8SIA1, DNAH6, BBX, ATAD2, TRDMT1, MAB21L3, AC159540.14, KNL1, GJC1, RP11-311B14.1, ATRNL1, SHISA9, ZNF644, RBM39, BPTF, PACRGL, DCLRE1C, CRLF3, CCDC7, MTREX, EVI5, AASDH, UBE3D, DNM3, UNC13C,
ZNF124, ZC3H11D, ZNF431, MTRNR2L6, RP11-536C10.3, DLG2, ZNF280D, FBXL2, CCDC186, RTKN2, ARID4B, STIL, PARD6B, KRR1, ZNF484, LZIC, TRIM59, PTBP2, RP11-491H9.4, SRBD1, HNRNPA1P29, CEP57, HNRNPA1P54, RTTN, MTRNR2L11,
KCNJ6, MCM10, ATF7IP, THOC2, CCDC88A, PBRM1, DDX18, ZNF26, SEMA3D, LCLAT1, TAS2R19, ZNF426, JAKMIP2, H1-3, RPL17P19, RNASEH2B, PHF20L1, IFT74, HDAC1P1, H2AC21, CFAP69, MTRNR2L12, INTS4, ERCC6L2, AC092881.1,
MTRNR2L1, TADA2A, NOPCHAP1, TUBGCP5, CCDC138, FAM241A, UTP15, SCAI, ADGRL3, VMA21, ZNF660, TAS2R46, PCDH9, RP11-797J4.1, ATF7IP2, ZNF141, TAS2R31, NEMF, STOX2, CSRNP3, CSMD3, PTPN4, RP11-5N19.3, PPIP5K2, CEP83
